Pathway: connexin signaling pathway
Species: Rattus norvegicus
Database: Rat Genome Database Pathway Ontology annotations
Identifier: PW:0000334
Parent terms: is a cell-cell signaling pathway
Evidence codes: ISO sequence orthology

Genes annotated directly (4):
- Gja1 (gap junction protein, alpha 1): ISO PMID:15381756
- Gja4 (gap junction protein, alpha 4): ISO PMID:15381756
- Gja5 (gap junction protein, alpha 5): ISO PMID:15381756
- Gjc1 (gap junction protein, gamma 1): ISO PMID:15381756
